Organism: Homo sapiens
Source: Harmonizome dataset TargetScan Predicted Conserved microRNA Targets
Set type: microRNA
Association: target gene-microRNA associations predicted using conserved miRNA seed sequences
Measurement: association by computational motif search

Genes (264):
ACTN4, PABPN1, MCIDAS, ACAN, BCL2L2-PABPN1, CD81, NONO, BAG4, DDX6, CDK2, SESTD1, SGCD, DPYSL3, CNTNAP2, RIMS2, PRRX1, UBA6, PRDM1, LIN28A, LTA, DTWD2, NIPBL, PDCD6IP, EIF4A1, SMARCA1,
RAD51B, MBTD1, RFX7, OPN3, LDLRAD4, MYO1E, PIP5K1A, CAMKK2, COL24A1, NOVA1, AHCYL1, LHFPL3, TRIB2, RARB, RFX3, AIMP1, AHSG, MYCBP2, HOXB4, GAPVD1, ARHGAP36, ADAMTS1, RREB1, PARD6G, ARID1B,
TXNRD1, PANK1, GCNT2, GADD45A, TMEM138, MARCKS, ADM, DLG2, GNPTAB, HMGN5, VPS36, TIAM1, TXNDC15, ARCN1, TBX21, TLE4, PLA2G15, SUZ12, NOTCH2NLA, HDAC7, LONRF2, CENPL, MTAP, CDC73, KDELR2,
SPTBN1, TPM3, COL4A6, FYRD1, TM4SF1, STK17A, CYB5R1, RHOBTB3, UNC119B, USP12, DNAJC16, PRICKLE2, CCND2, AGL, GNAZ, KLF5, TM2D2, BMPR2, BCLAF3, CPEB2, EOMES, HBEGF, EPHB6, STAM, PDE1B,
POGZ, CIC, NHS, PPIL1, LEPR, MGA, RAB33B, CPEB4, MED19, TSPOAP1, TCF20, TRIM67, LRATD2, ST8SIA5, DLC1, SEPHS2, UBN2, LYL1, SIN3B, VAX2, PPP1R1A, IRS1, KCNAB1, TRABD2B, PICALM,
EEF1A1, ELAVL2, NAV3, ASTN1, YTHDC1, NWD1, EPB41L1, WBP1L, AICDA, ZDHHC20, ANKRD37, CHRM2, CLDN8, TIMM10B, ZNF24, HNRNPA3, NREP, TSSK2, RAD54L, SYS1, ALX4, DIP2C, C16orf82, HUWE1, UBE2Z,
SCRT1, ACVR2B, BTG4, MRPS21, GPR180, PABPC1L2B, NUDT21, MEX3A, FBXL20, CLCN3, RALGAPB, EFR3B, ANKRD13C, GRB10, TNS1, ADAMTS15, DYNLL2, TRAF3, TSTD3P, RGSL1, YBX2, CLCN5, SSH2, HCAR1, SMAD4,
GZF1, NGFR, KPNA6, HSF5, PPM1D, THSD4, FAM216B, CTNND1, ANK2, ZCCHC24, ENPP1, ST8SIA2, ST3GAL3, GNS, GATAD2B, HMGN2, RUNX1, PRKCA, IER5, MLLT6, PRDM16, UQCR10, PDSS2, NCBP3, UHMK1,
POLI, RASSF3, DAAM2, RAB35, CNTN2, CREBRF, MAST3, FBRS, SPN, SH3PXD2A, LMLN, EPHB2, AGAP3, MIDEAS, MNT, LRRC2, SGMS2, ADAM11, EML1, MLEC, TNFSF14, CIT, ZDHHC22, STX6, THSD7A,
BCLAF1, RC3H1, CELSR2, INO80D, ARHGEF39, XIAP, PDK3, FAM199X, C1orf21, GPR26, STRN, NFAT5, ONECUT2, SMAD2, ST8SIA4, CBX5, SC5D, STX17, NFIA, TRPS1, UTP25, PEG3, ARHGEF12, CREB1, PAX7,
CACNA1C, SLC23A2, MCTP2, OTULIN, DCX, BSDC1, OTUD7B, MAPK8IP3, KCNN3, SYT2, DTX4, FAM227A, KRT80, VANGL1

Gene list: hsa-miR-1248
microRNA 1248. microRNAs (miRNAs) are short (20-24 nt) non-coding RNAs that are involved in post-transcriptional regulation of gene expression in multicellular organisms by affecting both the stability and translation of mRNAs. miRNAs are transcribed by RNA polymerase II as part of capped and polyadenylated primary transcripts (pri-miRNAs) that can be either protein-coding or non-coding. The primary transcript is cleaved by the Drosha ribonuclease III enzyme to produce an approximately 70-nt stem-loop precursor miRNA (pre-miRNA), which is further cleaved by the cytoplasmic Dicer ribonuclease to generate the mature miRNA and antisense miRNA star (miRNA*) products. The mature miRNA is incorporated into a RNA-induced silencing complex (RISC), which recognizes target mRNAs through imperfect base pairing with the miRNA and most commonly results in translational inhibition or destabilization of the target mRNA. The RefSeq represents the predicted microRNA stem-loop. [provided by RefSeq, Sep 2009] (NCBI Entrez Gene Database, 100302143)
Link: http://www.targetscan.org/cgi-bin/targetscan/vert_70/targetscan.cgi?mirg=hsa-miR-1248
